Cell type: CA4_190, allen brain
Species: Homo sapiens
Database: Human Reference Atlas ASCT+B tables
Located in: hippocampal gyrus (formation)
Organ: allen brain
References: Siletti, Kimberly et al. 2022. "Transcriptomic diversity of cell types across the adult human brain." bioRxiv. https://doi.org/10.1101/2022.10.12.511898; https://doi.org/10.1101/2022.10.12.511898

Gene markers (2):
FREM2, HGF
